Organism: Mus musculus
Source: Gene Ontology annotations
Aspect: biological process
Evidence codes: IEA electronic annotation; IMP mutant phenotype; ISO sequence orthology

Genes annotated directly (5):
- Adamts19 (ADAM metallopeptidase with thrombospondin type 1 motif 19): involved in, IEA; ISO
- Bmpr1a (bone morphogenetic protein receptor, type 1A): involved in, IMP PMID:16037571
- Bmpr2 (bone morphogenetic protein receptor type 2): involved in, IMP PMID:19409885
- Hey2 (hairy/enhancer-of-split related with YRPW motif 2): involved in, IMP PMID:12372254
- Tgfbr2 (transforming growth factor, beta receptor II): involved in, IMP PMID:20652948

Further genes annotated to more specific terms (3):
- Gata4 (GATA binding protein 4)
- Zfpm2 (zinc finger protein, multitype 2)
- Zfpm1 (zinc finger protein, multitype 1)

GO term: tricuspid valve morphogenesis
The process in which the structure of the tricuspid valve is generated and organized.
Identifier: GO:0003186
Parent terms: is a atrioventricular valve morphogenesis; part of tricuspid valve development
Child terms with annotated genes: tricuspid valve formation (4)
